Set: T Cell Kidney Mouse
Species: Mus musculus
Database: Enrichr library CellMarker 2024
Set type: marker genes of a cell type
Resource: http://bio-bigdata.hrbmu.edu.cn/CellMarker/

Genes (22):
Rasgrp1, Ccl5, Satb1, Cxcr6, Rps16, Cd3d, Lef1, Itk, Entrep3, Tpt1, Rpl12, Rplp1, Rps4x, Cd3g, Il7r, Rps23, Ltb, Cd3e, Nkg7, Socs2, Rapgef6, Thy1
